Organism: Homo sapiens
Source: miEAA, miRPathDB GO Biological process mature

microRNAs (26):
hsa-miR-155-5p, hsa-miR-422a, hsa-miR-182-5p, hsa-miR-6833-5p, hsa-miR-6083, hsa-miR-101-3p, hsa-miR-124-3p, hsa-miR-200b-3p, hsa-miR-183-5p, hsa-miR-27b-3p, hsa-miR-9-3p, hsa-miR-26a-5p, hsa-miR-29a-3p, hsa-miR-21-5p, hsa-miR-148a-3p, hsa-miR-574-3p, hsa-miR-153-3p, hsa-miR-93-5p, hsa-miR-221-3p, hsa-miR-1179, hsa-miR-133a-3p, hsa-miR-200c-3p, hsa-miR-429, hsa-miR-144-3p, hsa-let-7c-3p,
hsa-miR-125a-5p

microRNA set: cellular response to glucocorticoid stimulus
